# orbitofrontal cortex development (GO:0021769)

Organism: Mus musculus
Source: miEAA, GO Annotations indirect mature

microRNAs (7):
- mmu-miR-24-3p
- mmu-miR-690
- mmu-miR-494-3p
- mmu-miR-338-3p
- mmu-miR-495-3p
- mmu-miR-1192
- mmu-miR-758-3p
